immunological synapse formation
Homo sapiens, Harmonizome dataset GO Biological Process Annotations 2023

The formation of an area of close contact between a lymphocyte (T-, B-, or natural killer cell) and a target cell through the clustering of particular signaling and adhesion molecules and their associated membrane rafts on both the lymphocyte and target cell, which facilitates activation of the lymphocyte, transfer of membrane from the target cell to the lymphocyte, and in some situations killing of the target cell through release of secretory granules and/or death-pathway ligand-receptor interaction. (Gene Ontology, GO_0001771)

Link: http://amigo.geneontology.org/amigo/term/GO_0001771
Set type: biological process
Association: gene-biological process associations from curated gene annotations
Measurement: association by literature curation

Genes (8):
CCL19, CCL21, CCR7, CD6, CD81, CORO1A, MSN, PRF1
